GO term: RNAi-mediated antiviral immunity against RNA virus
Species: Arabidopsis thaliana
Database: Gene Ontology annotations
Description: An RNAi-mediated post-transcriptional gene silencing pathway induced by RNA viruses leading to a sequence-specific degradation of target mRNAs or inhibition of translation. In plants, DCL4 is the primary Dicer to detect RNA viruses.
Identifier: GO:0051214
Synonyms: RNA VIGS; RNA virus induced gene silencing; RNA virus-induced gene silencing; RNA virus-induced PTGS
Parent terms: is a RNAi-mediated antiviral immune response
Aspect: biological process
Evidence codes: IGI genetic interaction

Genes annotated directly (3):
- DCL4 (dicer-like 4): acts upstream of or within, IGI with DCL2, DCL3 PMID:25385769
- DCL3 (dicer-like 3): acts upstream of or within, IGI with DCL2, DCL4 PMID:25385769
- DCL2 (dicer-like 2): acts upstream of or within, IGI with DCL3, DCL4 PMID:25385769
